# developmental delay, hypotonia, and impaired language

Organism: Xenopus tropicalis
Source: Alliance of Genome Resources disease annotations
Evidence codes: IEA electronic annotation

An autosomal dominant intellectual developmental disorder characterized by variably impaired intellectual development usually with hypotonia, mild motor delay, and language difficulties that has material basis in heterozygous mutation in the FBXW7 gene on chromosome 4q31.

Associated genes (12):
- LOC101734025 (F-box/WD repeat-containing protein 7): implicated via orthology, IEA based on ago (Dme)
- LOC105947157 (F-box/WD repeat-containing protein 7-like): implicated via orthology, IEA based on FBXW7 (Hsa), ago (Dme)
- LOC116410231 (F-box/WD repeat-containing protein 7-like): implicated via orthology, IEA based on ago (Dme)
- LOC101733582 (F-box/WD repeat-containing protein 7): implicated via orthology, IEA based on ago (Dme)
- LOC100496047 (F-box/WD repeat-containing protein 7): implicated via orthology, IEA based on FBXW7 (Hsa), ago (Dme)
- LOC100491574 (F-box/WD repeat-containing protein 7): implicated via orthology, IEA based on ago (Dme)
- XB5964270 (provisional ortholog of F-box and WD repeat domain containing 7): implicated via orthology, IEA based on ago (Dme)
- LOC101734139 (F-box/WD repeat-containing protein 7): implicated via orthology, IEA based on ago (Dme)
- fbxw7 (F-box and WD repeat domain containing 7): implicated via orthology, IEA based on FBXW7 (Hsa), ago (Dme)
- LOC101734255 (F-box/WD repeat-containing protein 7): implicated via orthology, IEA based on FBXW7 (Hsa)
- LOC100492569 (F-box/WD repeat-containing protein 7): implicated via orthology, IEA based on ago (Dme)
- LOC108644489 (F-box/WD repeat-containing protein 7): implicated via orthology, IEA based on ago (Dme)

Identifier: DOID:0070420
Synonyms: DEDHIL; FBXW7-RELATED CONDITION
Parent terms: is a autosomal dominant intellectual developmental disorder; is a Language Development Disorders; is a Muscle Hypotonia; is a Developmental Disabilities
